rhabdomyolysis-myalgia syndrome
Homo sapiens, Rat Genome Database disease ontology annotations

A myopathy that is characterized by muscle breakdown (rhabdomyolysis), heat and exertion-related muscle pain (myalgia) and cramping symptoms, severe muscle pain, sudden elevation and subsequent fall of serum creatine phosphokinase levels and products of muscle breakdown in the urine (myoglobinuria). Associated with RYR1 variations. Rhabdomyolysis is associated with a range of external triggers, including strenuous exercise beyond the limit of fatigue, heat stress, illicit drug or alcohol abuse, use of supplements or certain medications, recent viral illness or muscle trauma.

Identifier: DOID:0080992
Parent terms: is a myopathy
Evidence codes: IAGP association of genotype and phenotype

Genes annotated directly (1):
- RYR1 (ryanodine receptor 1): IAGP from ClinVar PMID:25741868
